Set: Peptidase M24
Species: Homo sapiens
Database: Enrichr library Pfam Domains 2019
Set type: genes whose proteins contain a domain or belong to a family
Resource: https://pfam.xfam.org/

Genes (9):
- METAP1 (methionyl aminopeptidase 1)
- METAP1D (methionyl aminopeptidase type 1D, mitochondrial)
- METAP2 (methionyl aminopeptidase 2)
- PA2G4 (proliferation-associated 2G4)
- PEPD (peptidase D)
- SUPT16H (SPT16 homolog, facilitates chromatin remodeling subunit)
- XPNPEP1 (X-prolyl aminopeptidase 1)
- XPNPEP2 (X-prolyl aminopeptidase 2)
- XPNPEP3 (X-prolyl aminopeptidase 3)
